microRNA set: GO0042098 t cell proliferation
Species: Mus musculus
Database: miEAA, miRWalk GO mature

microRNAs (16):
- mmu-miR-19b-3p
- mmu-miR-340-5p
- mmu-miR-9-5p
- mmu-miR-17-5p
- mmu-miR-140-5p
- mmu-miR-34b-5p
- mmu-miR-124-3p
- mmu-miR-301b-3p
- mmu-miR-181a-5p
- mmu-miR-15a-5p
- mmu-miR-149-5p
- mmu-miR-150-5p
- mmu-miR-425-5p
- mmu-miR-27b-3p
- mmu-miR-24-3p
- mmu-miR-26a-5p
